abnormal respiratory electron transport chain
Mus musculus (genes given as human orthologs), Harmonizome dataset MPO Gene-Phenotype Associations

anomaly in the process in which a series of electron carriers operate together to transfer electrons from donors such as NADH and FADH2 to any of several different terminal electron acceptors to generate a transmembrane electrochemical gradient (Mammalian Phenotype Ontology, MP_0010955)

Link: http://www.informatics.jax.org/searches/Phat.cgi?id=MP:0010955
Set type: phenotype
Association: gene-phenotype associations from phenotyping studies of knockout mice
Measurement: association by various assays depending on phenotype

Genes (52):
COQ9, NDUFS4, SDHD, MTERF2, DNAJC15, SNCA, DNM1L, VDAC3, LCLAT1, KCNA1, RNASEH1, APAF1, POLG2, NOA1, HSPD1, TFB1M, CAV1, IMMP2L, PDSS2, NDUFS6, PTCD2, AIFM1, SOD2, SURF1, AFG3L2,
CASP9, C1QBP, CISD1, MTFR1, TFAM, LEPR, CISD2, MMUT, SQSTM1, COX17, TGM2, LEP, PINK1, COQ7, TK2, THRA, MT-ND6, THEM5, MT-CO1, POLG, GAMT, UQCRFS1, SCO2, ESRRG, UCP3,
CHDH, NDUFAF2
